microtubule organizing center localization
Xenopus tropicalis, Gene Ontology annotations

Any process in which the microtubule organizing center is transported to, and/or maintained in, a specific location within the cell.

Identifier: GO:0061842
Synonyms: MTOC localization
Parent terms: is a cellular process; is a localization
Child terms with annotated genes: centrosome localization (9)
Aspect: biological process
Evidence codes: IEA electronic annotation

Genes annotated directly (1):
- mid1ip1 (MID1 interacting protein 1): acts upstream of or within, IEA

Further genes annotated to more specific terms (9):
- spout1 (SPOUT domain containing methyltransferase 1)
- nin (ninein)
- akap9 (A-kinase anchoring protein 9)
- ints13 (integrator complex subunit 13)
- dlgap5 (discs large homolog associated protein 5)
- ndel1 (nudE neurodevelopment protein 1 like 1)
- cep83 (centrosomal protein 83kDa)
- nde1 (nudE neurodevelopment protein 1)
- tbccd1 (TBCC domain containing 1)
